GO term: U2-type post-mRNA release spliceosomal complex
Species: Dictyostelium discoideum
Database: Gene Ontology annotations
Description: A spliceosomal complex that is formed following the release of the spliced product from the post-spliceosomal complex and contains the excised intron and the U2, U5 and U6 snRNPs.
Identifier: GO:0071008
Synonyms: major post-mRNA release spliceosomal complex; U2/U5/U6 snRNP complex; U2/U5/U6 tri-snRNP complex
Parent terms: is a U2-type spliceosomal complex; is a post-mRNA release spliceosomal complex
Aspect: cellular component
Evidence codes: IBA biological aspect of ancestor

Genes annotated directly (2):
- stip-2 (D111/G-patch domain-containing protein): part of, IBA
- stip-1 (D111/G-patch domain-containing protein): part of, IBA
